Organism: Bos taurus
Source: Gene Ontology annotations
Aspect: molecular function
Evidence codes: IEA electronic annotation

Genes annotated directly (1):
- SLC17A7 (solute carrier family 17 member 7): enables, IEA

GO term: extracellularly glutamate-gated chloride channel activity
Enables the transmembrane transfer of a chloride ion by a channel that opens when glutamate is bound by the channel complex or one of its constituent parts on the extracellular side of the plasma membrane.
Identifier: GO:0008068
Synonyms: extracellular-glutamate-gated chloride channel activity
Parent terms: is a extracellularly glutamate-gated ion channel activity; is a chloride channel activity; is a ligand-gated monoatomic anion channel activity
